Gene set: regulation of fertilization (GO:0080154)
Species: Caenorhabditis elegans
Database: WormEnrichr library GO Biological Process AutoRIF
Set type: genes linked to the term through PubMed papers that mention both

Genes (105):
acr-16, bicd-1, cav-1, cdk-1, cdk-2, ced-9, ceh-18, ceh-20, cgh-1, chs-1, cki-2, cls-2, cul-2, cul-3, cup-5, cyb-3, cye-1, dao-5, dhs-21, dlc-1, dyn-1, eff-1, egal-1, egg-3, egl-18,
egrh-1, emb-27, eri-1, exp-1, F15E6.3, F46C5.9, fem-3, fer-1, fog-2, fos-1, fzy-1, gld-1, glp-1, gsp-3, hecd-1, his-24, hlh-29, hrg-11.3, htas-1, htz-1, ife-1, ifet-1, ikke-1, inx-14, inx-22,
ipp-5, jun-1, K07C5.2, klp-6, let-607, lgg-1, lig-4, lin-12, lin-15B, lin-39, lis-1, mbk-2, mec-3, mei-1, mei-2, mel-26, mes-2, mes-3, mes-4, mes-6, mex-3, mex-5, nud-2, ocr-2, oma-1,
oma-2, osm-6, osm-9, pac-1, par-5, pie-1, pos-1, ppk-1, rab-5, ref-2, rfl-1, sas-1, sep-1, sir-2.1, skn-1, spe-10, spe-15, spe-27, spe-38, spe-46, spe-9, spk-1, syx-4, taf-4, tra-2,
unc-75, unc-83, zif-1, ZK1128.7, zyg-1
